# PMC10335677-pbio.3002161.s010.xls-SETD1A KD-Cell Cycle AR

Organism: Homo sapiens
Source: Enrichr library Rummagene transcription factors
Set type: gene sets mined from supplementary tables of open-access papers
Resource: https://rummagene.com/

Genes (72):
- RNF103-CHMP3 (RNF103-CHMP3 readthrough)
- HECW2 (HECT, C2 and WW domain containing E3 ubiquitin protein ligase 2)
- RGCC (regulator of cell cycle)
- DPF3 (double PHD fingers 3)
- PIWIL2 (piwi like RNA-mediated gene silencing 2)
- SYCE1L (synaptonemal complex central element protein 1 like)
- CYP1A1 (cytochrome P450 family 1 subfamily A member 1)
- KIFC2 (kinesin family member C2)
- DSN1 (DSN1 component of MIS12 kinetochore complex)
- TESMIN (testis expressed metallothionein like protein)
- TTN (titin)
- RAD50 (RAD50 double strand break repair protein)
- CHMP3 (charged multivesicular body protein 3)
- E2F1 (E2F transcription factor 1)
- RECQL5 (RecQ like helicase 5)
- PIMREG (PICALM interacting mitotic regulator)
- GEM (GTP binding protein overexpressed in skeletal muscle)
- ITGB3 (integrin subunit beta 3)
- IL1A (interleukin 1 alpha)
- PDGFB (platelet derived growth factor subunit B)
- PRKCE (protein kinase C epsilon)
- BTG4 (BTG anti-proliferation factor 4)
- HAUS4 (HAUS augmin like complex subunit 4)
- IGF2 (insulin like growth factor 2)
- BANF1 (barrier to autointegration nuclear assembly factor 1)
- NEK9 (NIMA related kinase 9)
- PPP1R1C (protein phosphatase 1 regulatory inhibitor subunit 1C)
- NUCKS1 (nuclear casein kinase and cyclin dependent kinase substrate 1)
- NACC2 (NACC family member 2)
- KLHL21 (kelch like family member 21)
- FBXL8 (F-box and leucine rich repeat protein 8)
- CDKN2D (cyclin dependent kinase inhibitor 2D)
- HES1 (hes family bHLH transcription factor 1)
- PIM1 (Pim-1 proto-oncogene, serine/threonine kinase)
- SAPCD2 (suppressor APC domain containing 2)
- GPNMB (glycoprotein nmb)
- RPA3 (replication protein A3)
- INSC (INSC spindle orientation adaptor protein)
- EGFR (epidermal growth factor receptor)
- CDK5RAP3 (CDK5 regulatory subunit associated protein 3)
- NPM2 (nucleophosmin/nucleoplasmin 2)
- HYAL1 (hyaluronidase 1)
- ABCB1 (ATP binding cassette subfamily B member 1)
- ZNF503 (zinc finger protein 503)
- SYCE1 (synaptonemal complex central element protein 1)
- TLE6 (TLE family member 6, subcortical maternal complex member)
- WBP2NL (WBP2 N-terminal like)
- FMN2 (formin 2)
- SEPTIN1 (septin 1)
- BCL7A (BAF chromatin remodeling complex subunit BCL7A)
- BRINP2 (BMP/retinoic acid inducible neural specific 2)
- ANK3 (ankyrin 3)
- LRRCC1 (leucine rich repeat and coiled-coil centrosomal protein 1)
- NABP1 (nucleic acid binding protein 1)
- RGS2 (regulator of G protein signaling 2)
- FOXG1 (forkhead box G1)
- GJC2 (gap junction protein gamma 2)
- CETN3 (centrin 3)
- TADA3 (transcriptional adaptor 3)
- MBLAC1 (metallo-beta-lactamase domain containing 1)
- OBSL1 (obscurin like cytoskeletal adaptor 1)
- EME1 (essential meiotic structure-specific endonuclease 1)
- PRDM5 (PR/SET domain 5)
- ING4 (inhibitor of growth family member 4)
- CPSF3 (cleavage and polyadenylation specific factor 3)
- CENPH (centromere protein H)
- EREG (epiregulin)
- DYNC1I1 (dynein cytoplasmic 1 intermediate chain 1)
- XPC (XPC complex subunit, DNA damage recognition and repair factor)
- CDKN2C (cyclin dependent kinase inhibitor 2C)
- KAT14 (lysine acetyltransferase 14)
- CD180 (CD180 molecule)

Study: PMC10335677
